CLCF1 (Homo sapiens): relations recorded in curated interaction databases

CLCF1 interacts with AGRN (BioGRID) [PMID 29872149]; APOE (IntAct) [PMID 29507344]; CNTFR (BioGRID/HPRD) [PMID 10966616, 11285233]; CRLF1 (IntAct/DIP/BioGRID/HPRD) [PMID 10966616, 16782820, 26858303]; ESR2 (IntAct) [PMID 21182203]; HNRNPH1 (BioGRID) [PMID 26760575]; KRT17 (BioGRID) [PMID 29859926]; PARK7 (BioGRID) [PMID 21097510]; PROK1 (BioGRID) [PMID 33961781]; S100A1 (BioGRID) [PMID 34933172]; S100A6 (BioGRID) [PMID 34933172]; S100P (BioGRID) [PMID 34933172]; SORL1 (IntAct) [PMID 26858303]; VCP (BioGRID) [PMID 29599191].